# regulation of DNA stability

Organism: Canis lupus familiaris
Source: Gene Ontology annotations
Aspect: biological process
Evidence codes: IEA electronic annotation

Any process that modulates the stability of DNA.

Genes annotated directly (3):
- DDI1 (DNA damage inducible 1 homolog 1): involved in, IEA
- DDI2 (DNA damage inducible 1 homolog 2): involved in, IEA
- DDIAS (DNA damage induced apoptosis suppressor): involved in, IEA

Identifier: GO:0097752
Parent terms: is a regulation of biological quality
